Organism: Homo sapiens
Source: ChEA3 tissue library, other lower GI
Content: genes co-expressed with the factor in samples of this tissue

Co-expressed genes (300):
SYMPK, RERE, PLEKHG2, HOXC11, ZNF768, SPATA2, SAMD14, STK11, TBC1D20, CCN5, MEIS3P1, PRSS53, KCTD2, IQCE, INSYN1, FHIP2B, STX1B, KMT2B, ATP5MF-PTCD1, ABCC10, ZNF512B, LPIN3, CCAR2, PLXNB2, SREBF1,
VENTX, SLC6A10P, RP11-365F18.3, ASCL5, AKAP8L, RP11-45M22.4, SLC38A12, RTEL1, RP1-130H16.18, GS1-124K5.10, PCNX3, RP11-274B21.4, LLGL1, MLLT1, TMEM94, GS1-124K5.12, SHROOM1, WDR45B, MAP3K12, PHRF1, FGF22, MTCYBP16, SUMO3, WASH4P, RTEL1-TNFRSF6B,
GJC2, ADAMTSL5, GRIPAP1, CCDC9, SIN3B, NRBP2, FBRS, ZDHHC8, KLHL21, SH2D5, FAM193B, MAPK8IP3, RDH5, SQSTM1, MIP, CAMKK2, IP6K1, PHF2, SETD1A, ZIM3, STAT6, ACAP3, UBE2I, CCNP, TEKTIP1,
WIZ, TTLL3, CTD-2545M3.6, SLC9A5, RPSAP70, AANAT, PHF1, POFUT2, FBXW4, VN1R2, CLCN7, CMTM1, NFE2L1, CDK10, ARFGAP1, BCL9L, FLII, CDC42BPB, RHBDL1, CNOT12, RP11-552E4.3, HGSNAT, INTS1, PKD1, RNF215,
RHBDF1, CTTN, TNS2, KIFC2, NISCH, STK25, RUSF1, CTC1, DTX2P1, TNFRSF18, RP11-553P9.1, SRPRA, WIPF2, ANKRD52, FTLP14, NPIPB5, CRTC2, CTD-2651B20.5, ATOSB, MMP13, CTD-2384B9.1, FAM156B, FRS3, DVL3, ACRBP,
CIC, PRMT7, NAGPA, RP11-331F4.4, YKT6, MTFR1L, WASF2, POU6F1, SUPT6H, PRRC2A, AKAP17A, RUSC2, TMEM184B, SH2B2, POU4F2, RP11-343C2.11, RPL12P16, RP11-613M10.8, RPRML, CALML6, CYP2B6, MEGF8, MRPS18AP1, XXBAC-BPG32J3.22, ULK1,
NAA40, CIZ1, TTC7A, PLXNA3, SETD1B, PNPLA7, U2AF2, SLC8B1, ZMIZ1, RPL23AP77, RP1-47A17.1, CCDC61, RP11-497H16.8, ATF6B, SRRM2, TSSK5P, PUDPP2, POLR2A, CYCSP45, RBMX2P2, TMPRSS11BNL, NBPF13P, TNFRSF25, VPS26B, TMEM127,
AC002984.2, SLC35E2B, BEST2, SLC9A1, ZNF696, TLE5, PXN, RNF157, UIMC1, MAP4, ATXN7L3, FOXK2, MAST2, TRAPPC14, AC002985.3, PML, POLG, ATN1, RHOT2, GTPBP2, NPLOC4, AARD, ZNF618, TRIM8, IGDCC3,
PTPN18, CTD-2319I12.10, GRK1, FBLIM1, LILRA4, BRD2, ACTRT3, SAA3P, TLR9, RPS3AP30, VPS33A, SGSM2, AGPAT1, BMS1P9, CABLES2, SESN2, SYVN1, CMTR1, RP11-421N8.1, TGM3, INPP5J, EP400, UBQLN4, LURAP1, UCKL1,
TNPO2, CCNL2, TRIP10, FLCN, MUS81, HDAC7, RP11-434D2.10, LRCH4, RP11-565P22.6, GRM6, EPS15L1, TPD52L2, UBA1, MINK1, PAQR6, TRAF7, UBALD1, FAM27E3, MICALL1, EEIG1, USP32P3, RPL35P8, GOLGA6D, COL6A1, ZNF687,
AC093162.5, MAJIN, RP11-407P2.1, ATXN2L, MTA2, GNB5, RP11-471G13.2, SDF4, TEX14, COPG1, MRPS15P1, PPP2CB, XXBAC-BPG111L9.8, PBOV1, TNK2, MAN2C1, CEP170B, CYCSP5, CTC-518B2.8, CLMB, MAG, RP11-350D23.4, DAZAP2, ARHGEF1, ATP13A1,
FAM43B, FKBP10, TUBGCP6, TMEM214, ZFAND3, DRAXIN, PRSS29P, EIF1P7, PYDC1, ZMIZ2, DDX12P, ACTL7B, RP11-346I3.2, CTD-2313J17.3, RP11-346J10.3, PARP10, GCC1, RPL31P11, SRRT, PPP4C, PABIR3, KIF1C, CAPN12, SPRN, TMEM63B

Transcription factor: ZNF707 (zinc finger protein 707)
